Phenotype: Alaninuria
Species: Homo sapiens
Database: Human Phenotype Ontology gene annotations
Description: An increased level of alanine in the urine.
Identifier: HP:0020078
Synonyms: Increased urinary alanine
Parent terms: is a Increased proteinogenic amino acid level in urine

Genes with this phenotype in their diseases (2):
- LIPT1 (lipoyltransferase 1): lipoyl transferase 1 deficiency (OMIM:616299, 1/1)
- UQCRB (ubiquinol-cytochrome c reductase binding protein): mitochondrial complex III deficiency nuclear type 3 (OMIM:615158, 1/1)
